Organism: Homo sapiens
Source: DrugCentral

Targets (4):
- AOX1 (aldehyde oxidase 1): pIC50 4.01; enzyme
- CYP1B1 (cytochrome P450 family 1 subfamily B member 1): pIC50 4.4; enzyme
- KCNH2 (potassium voltage-gated channel subfamily H member 2): pIC50 7.41; ion channel
- MLNR (motilin receptor): pIC50 7.36; gpcr

Compound: benzamycin
